GO term: L-glutamine transmembrane transporter activity
Species: Arabidopsis thaliana
Database: Gene Ontology annotations
Description: Enables the transfer of L-glutamine from one side of a membrane to the other. L-glutamine is 2-amino-4-carbamoylbutanoic acid.
Identifier: GO:0015186
Parent terms: is a neutral L-amino acid transmembrane transporter activity; is a L-amino acid transmembrane transporter activity
Aspect: molecular function
Evidence codes: IDA direct assay; IMP mutant phenotype

Genes annotated directly (7):
- AAP1 (amino acid permease 1): enables, IMP PMID:25005136
- AAT1 (amino acid transporter 1): enables, IDA PMID:8618839
- CAT8 (cationic amino acid transporter 8): enables, IDA PMID:20111724
- UMAMIT11 (nodulin MtN21 /EamA-like transporter family protein): enables, IDA PMID:26628011
- UMAMIT14 (nodulin MtN21 /EamA-like transporter family protein): enables, IDA PMID:26628011
- UMAMIT28 (nodulin MtN21 /EamA-like transporter family protein): enables, IDA PMID:26628011
- UMAMIT29 (nodulin MtN21 /EamA-like transporter family protein): enables, IDA PMID:26628011
